Organism: Mus musculus
Source: SMPDB, Enrichment Map gene sets
Note: members projected from human orthologs

Genes (13):
Dera, Fbp1, G6pdx, Gpi1, Pfkp, Pgls, Pgm1, Prps2, Rbks, Rpe, Rpia, Taldo1, Tktl2

Pathway: Pentose Phosphate Pathway
Identifier: SMP0087400
